Organism: Homo sapiens
Source: miEAA, miRTarBase mature

microRNAs (7):
- hsa-miR-1224-5p
- hsa-miR-3915
- hsa-miR-3928-3p
- hsa-miR-4689
- hsa-miR-4720-3p
- hsa-miR-4804-3p
- hsa-miR-6858-5p

microRNA set: RASD2
